Auditory perceptual disorder
Homo sapiens, Enrichr library Rare Diseases AutoRIF ARCHS4 Predictions

Set type: genes associated with a disease
Resource: https://amp.pharm.mssm.edu/geneshot/

Genes (200):
ABCA2, ABR, ACAP3, ACSM5, ADGRB2, ADH1A, AFM, AGAP3, AGT, AGXT, ALDH2, ALDH4A1, AMBP, APOA5, APOC1, APOC4-APOC2, APOH, ARG1, ARHGEF10L, ARHGEF11, ARHGEF25, ARL8A, ASGR2, ASPNAT, ATN1,
ATP2B2, ATRN, ATXN7L3, BCL2L2, BRSK1, C2, C2orf72, C3, C4A, C4B, C4BPA, C8A, C8B, CALM3, CAMK2A, CAMKK2, CAMTA2, CD81, CDC42BPB, CHMP4B, CLIP2, CLPTM1, CLSTN3, CPB2, CPLX2,
CTIF, CYP27A1, CYP2C9, CYP4A11, DAB2IP, DAGLA, DCTN1, DLG4, DNAJB2, DNAJC5, DNM1, DPYS, EPB41L1, EPHX1, F11, F2, F7, F9, FAIM2, FAM163B, FAM168A, FBXL16, FGA, FGB, FGL1,
FTCD, GABARAPL1, GAS7, GDI1, GJB1, GLUD1, GRIN1, GRINA, HCN2, HGFAC, HPN, HPR, HPX, HSD17B6, IGSF8, INF2, ITIH1, ITIH3, ITIH4, KCNJ4, KCNJ9, KLC2, LAMP1, LDHD, LGI3,
LMTK3, LRP1, LSS, LYNX1, MAP1A, MAP3K10, MAP4, MAPK8IP1, MAPRE3, MAT1A, MBL2, MEGF8, MINK1, MST1, MTND4P20, MTSS2, NACC2, NCDN, NCS1, NDRG2, NDST1, NFE2L1, NGEF, NOMO1, NOMO2,
NUCB1, OGDHL, ORM1, ORM2, PACSIN1, PAH, PC, PCSK6, PCYT2, PDXK, PFKFB3, PHYHIP, PI4KA, PIP5K1C, PLD3, PLEKHM2, PLG, PNMA8B, POR, PPFIA3, PPP2R2C, PPP3R1, PPP6R2, PRKAR1B, PRNP,
PROC, PRODH2, PXDC1, RAP1GAP, RP5-1187M17.10, RRBP1, RUSC2, SBF1, SCAF1, SDF4, SDS, SEC14L2, SEPTIN5, SERPINA4, SERPINC1, SERPIND1, SERPINF2, SIRPA, SLC17A7, SLC22A1, SLC22A7, SLC23A2, SLC25A18, SLC25A23, SLC38A3,
SLC66A2, SNPH, SPSB1, SPTAN1, SPTBN4, SYP, TAOK2, TBC1D9B, TEF, TF, THRA, TMBIM1, TMEM63B, TMT1A, TNS3, TOLLIP, TOM1, TOM1L2, TP53INP2, TPPP, UGT2B10, VTN, WBP2, YWHAG, ZC3H7B
